Organism: Homo sapiens
Source: miEAA, NPInter precursor

microRNAs (6):
hsa-mir-107, hsa-mir-1260b, hsa-mir-1296, hsa-mir-191, hsa-mir-29c, hsa-mir-30c-1

microRNA set: HNRNPA2B1
